curcumin
Homo sapiens, DSigDB

Evidence: text mining of abstracts

Genes named with it (193):
- AATF: PMID 22444876, 22444876, 23501115, 20369229, 21250822, 22333997
- ABCA1: PMID 21071923, 23315856, 20645870, 20205235, 22443687, 20385124
- ABCC10: PMID 23331029, 21441077, 22038833, 21059651, 19886674, 21187084
- ABCG2: PMID 22300367, 22300367, 22822540, 21161336, 23225435, 24653706
- ACE: PMID 23666006, 24291100, 21737953, 22263555, 24330074, 20187635
- ACHE: PMID 22579739, 20026275, 22790976, 23200738, 20406252, 23099054
- ACIN1 (apoptotic chromatin condensation inducer 1): PMID 21903608, 21903608, 21903608, 23294827, 23294827, 23294827
- ACKR5: PMID 22410671, 22410671, 23339049, 21415532, 21415532, 23936448
- AKR1B1 (aldo-keto reductase family 1 member B): PMID 22754355, 22258452, 23136625, 21514701, 21514701, 20503397
- ALB: PMID 21035530, 23829654, 24760417, 21506408, 23069914, 24904211
- ALOX5: PMID 24596618, 24920381, 24920381, 23137051, 23137051, 19744468
- APP: PMID 23480634, 24360557, 21809590, 20727383, 20437209, 21885280
- ARHGEF7: PMID 20643202, 21811692, 24157330, 19447587, 20132469, 23452621
- ATP1B1: PMID 20821002, 20888791, 23273210, 21358761, 23261855, 21787638
- ATP8A2: PMID 23550937, 23914782, 21932293, 21839166, 23231506, 22692588
- AURKB: PMID 23095000, 21602299, 23281076, 20156174, 23023821, 23484676
- AWAT2: PMID 22026464, 22005253, 23560895, 24224124, 22631633, 23132788
- BCL2: PMID 23116244, 22292626, 21762689, 21771822, 23779153, 24750915
- BCL2L1: PMID 22944278, 24079252, 21811763, 21711158, 20416164, 22562377
- BDNF-AS: PMID 23142609, 21343524, 24405689, 20138132, 24476477, 23134146
- BTF3P11: PMID 22554269, 22441776, 22441776, 20160040, 22634334, 23557993
- CASP3: PMID 19859844, 21762689, 21204771, 23959480, 24578796, 24868317
- CASP8: PMID 23486648, 21347788, 22101335, 21348775, 24716979, 24966519
- CASP9: PMID 25016646, 24868317, 24255713, 23001851, 24365254, 21617861
- CBL: PMID 21189228, 20672906, 21221723, 21911894, 22449800, 23544048
- CBX8: PMID 24160816, 24160991, 22552297, 23564771, 22672984, 24531225
- CCN2: PMID 22763371, 23609161, 23609161, 22324466, 22324466, 22212430
- CCNB1: PMID 21348775, 22273827, 23739680, 24380633, 21901145, 21347286
- CD4: PMID 22776359, 23418874, 24140326, 24270742, 22446486, 24156030
- CD44: PMID 22108826, 21641422, 21641422, 23547842, 24626093, 24065177
- CD8A: PMID 21497674, 22776359, 23418874, 24126276, 24156030, 21488180
- CDH2: PMID 23474829, 23563640, 20683022, 20971552, 23076367, 23544048
- CDK1: PMID 20590660, 20590660, 21348775, 21617861, 20878089, 23848205
- CDK2: PMID 24550143, 24550143, 21616632, 22854281, 23192708, 24010301
- CDK4 (cyclin dependent kinase 4): PMID 23848205, 22357515, 21314641, 20150221, 24010301, 22119759
- CDKN2A: PMID 21896275, 22868139, 23933177, 20596601, 20596601, 20941532
- CDT1: PMID 20821002, 20727390, 21797282, 22725663, 23748001, 21141501
- CEACAM1: PMID 24527187, 24244350, 23898073, 23053289, 23060694, 23557993
- CEBPZ: PMID 25039189, 20372861, 23673810, 20878089, 21282356, 22159410
- CHUK: PMID 23550937, 21070043, 24628271, 22847000, 22469857, 20553984
- CSH1: PMID 21282056, 20623425, 20039095, 22634836, 23363995, 23430957
- CSN2: PMID 23552051, 23552051, 20661707, 23497893, 23734864, 23734864
- CYBB: PMID 20346917, 25054130, 20018257, 20403340, 20403340, 22564708
- CYCS: PMID 23210631, 22469952, 22886017, 23984717, 20979154, 19774461
- CYGB: PMID 22076061, 22565299, 21287405, 20393001, 22201019, 20845461
- CYLD: PMID 24274536, 21492865, 21114990, 24094190, 24107101, 24698148
- CYP2C8: PMID 23132777, 22076061, 22227368, 21311958, 20015472, 21287405
- DAND5: PMID 23457487, 19444642, 22113199, 22113199, 24309154, 24309154
- DDR2: PMID 24718043, 23555802, 24057865, 24054817, 20133951, 21069514
- DECR1: PMID 21110780, 23964176, 23630153, 21221723, 21442673, 22634334
- DHFR: PMID 23303697, 24945581, 22849866, 21114762, 21344388, 24335167
- DIANPH: PMID 23651956, 21627399, 24556741, 23127801, 22923199, 24260158
- DNMT1: PMID 20934924, 23457487, 20697809, 20697809, 22297615, 21660514
- DSC2: PMID 20666521, 24964031, 21085975, 22504443, 24111673, 21681658
- EDN1 (endothelin 1): PMID 22913328, 22913328, 24054817, 23537438, 24586752, 19903865
- EGF: PMID 23108622, 22089954, 23640922, 23466486, 23466486, 20513444
- EGFR: PMID 21388972, 23245570, 23023821, 20027668, 21567511, 23108622
- EIF4A1: PMID 19826913, 24052408, 24052408, 20145189, 20145189, 20145189
- ELF3: PMID 22711176, 20393484, 20121547, 20121547, 22248028, 23446753
- EP300: PMID 23684744, 22258452, 22293342, 21896275, 24790981, 22890222
- EPHB2: PMID 23611769, 22443687, 22160627, 24716415, 22606012, 19879308
- ERBB2: PMID 23023821, 23489691, 22705896, 24034496, 24236784, 21876713
- ESR1: PMID 23023821, 23552522, 21088500, 24236784, 23777448, 22936801
- F9: PMID 22531131, 21144557, 23466486, 20025076, 22324466, 22474599
- FLT4: PMID 21283869, 24751005, 23164423, 23544558, 24111673, 24469965
- FN1: PMID 22009290, 23564771, 24733049, 23127801, 22551677, 24063224
- FOXO1: PMID 23829533, 23888319, 23888319, 22765290, 22622204, 24870723
- FOXO3: PMID 24806432, 21699455, 24134840, 24134840, 22021079, 22021079
- GCG: PMID 24316375, 24316375, 24480327, 24422903, 23660191, 23660191
- GCH1: PMID 22622825, 21473798, 20951685, 23740450, 24200537, 25025041
- GCK: PMID 20503397, 24614693, 20977462, 22273827, 21936051, 21134073
- GFAP: PMID 20018302, 23651519, 20413894, 23336507, 23740450, 23685326
- GINS1: PMID 22875542, 22591563, 21799049, 21221723, 23069388, 24142602
- GLI2: PMID 20599422, 24725345, 22443687, 24716415, 24288129, 20655188
- GP6: PMID 20158382, 23603106, 21221723, 22511637, 22963983, 23339042
- GPX1: PMID 24053347, 22569233, 22862930, 21984066, 22791660, 22704781
- GSTK1 (glutathione S-transferase kappa 1): PMID 23868663, 22105666, 24402549, 20521884, 20818711, 21420423
- GYPE: PMID 20015472, 20015472, 21317540, 21317540, 21906668, 21466813
- H2AX: PMID 23356739, 21993423, 19903865, 21134073, 19941874, 23402862
- HBB: PMID 23515757, 23022269, 22021998, 24964031, 20087857, 23497378
- HDAC2: PMID 20655188, 21344388, 21344388, 23389039, 21938566, 21938566
- HEBP1 (heme binding protein 1): PMID 22108476, 21380847, 22426019, 20827676, 23954767, 23742639
- HFE: PMID 20660066, 24534491, 24138392, 22449800, 20977462, 24779927
- HLP: PMID 22227368, 21287405, 21785639, 20148399, 24501322, 21147222
- HMGB1: PMID 21922289, 22948514, 21756762, 22402367, 24431405, 21928347
- HMOX1: PMID 20831222, 21380847, 24592391, 24592391, 23868663, 20080166
- HSPA4: PMID 21513730, 23054638, 22130689, 23847051, 21236354, 23991988
- HSPA5: PMID 25039189, 21347788, 20372861, 22159410, 20569277, 20071421
- HSPB2: PMID 24516867, 23991988, 23085457, 22449710, 20125031, 22705585
- ICAM1: PMID 22509079, 23977989, 23245727, 23245727, 25054130, 24260158
- IDE: PMID 23134969, 23646482, 22886017, 24858998, 21352912, 22396328
- IFNA1: PMID 23070736, 24453411, 23437361, 23184090, 22038826, 20728597
- IL10 (interleukin 10): PMID 20305684, 19878610, 19513843, 24749345, 23437361, 24755847
- IL13: PMID 24211980, 22888226, 19788403, 19821784, 23665314, 23744438
- IL1B: PMID 19878610, 23583655, 20026325, 20188213, 19836480, 19321178
- IL2 (interleukin 2): PMID 23079231, 21415532, 21726543, 21875408, 25044589, 21304405
- IL27: PMID 21906467, 21676547, 23825622, 23825622, 23825622, 23250811
- IL2RA: PMID 22776359, 23418874, 24140326, 22749847, 20728597, 21443863
- IL4: PMID 22155627, 24211980, 24746751, 20565374, 21726543, 22888226
- IL6: PMID 22877147, 21614553, 24901832, 20338767, 23611769, 22322899
- INS: PMID 22108476, 20937162, 22498762, 23087505, 21893399, 24130039
- INSR: PMID 20026275, 19522660, 19522660, 20977462, 22579915, 22579915
- IRF6: PMID 24386907, 22410671, 22875542, 24508537, 22489138, 22890222
- IRS4: PMID 23944054, 23944054, 24970744, 24640977, 20222050, 22191431
- ISYNA1: PMID 22051975, 24369238, 23443113, 21545828, 21781008, 20025056
- JAK2: PMID 22466958, 22466958, 21393628, 20215512, 23430957, 21109950
- JUP: PMID 21369559, 20971552, 22893204, 22122775, 23991371, 23267840
- KEAP1 (kelch like ECH associated protein 1): PMID 20970412, 23954767, 21999148, 23581983, 23892355, 24751969
- KRT10: PMID 24330336, 20040737, 20840446, 23559532, 21062574, 22936801
- LCN1: PMID 21046740, 24702166, 21085975, 21030908, 21973306, 21493726
- LDHA: PMID 20080166, 20015472, 20029958, 20488840, 20638958, 22468302
- LEP: PMID 20660066, 24377502, 22172229, 20977462, 24445038, 23531214
- LNPEP: PMID 22579683, 22579683, 24900390, 24244350, 22445558, 21774738
- MAOB (monoamine oxidase B): PMID 23844695, 23574162, 23574162, 22887993, 22887993, 22248534
- MAP1LC3A: PMID 24048094, 24044367, 20407012, 23326480, 24788478, 22613224
- MAPK3 (mitogen-activated protein kinase 3): PMID 24287376, 21810436, 22913328, 22913328, 20332524, 23564771
- MAPK8: PMID 20230279, 21461234, 24199734, 22212430, 22971638, 22710975
- MCL1: PMID 21036715, 24743574, 20878089, 25028336, 23846485, 20429876
- MIR21: PMID 23293655, 23754571, 20388782, 22261338, 25028336, 20815812
- MMP2: PMID 22842701, 22662257, 20959361, 24142718, 22552297, 23291610
- MMP3: PMID 21283694, 19878610, 19878610, 20661707, 20661707, 22227273
- MMP9: PMID 23561205, 20647339, 20668306, 24369238, 23474829, 24692720
- MMRN1: PMID 24598793, 22605974, 22007515, 21627988, 22564708, 22045654
- MPO: PMID 22833299, 23013352, 24508537, 23569758, 24886572, 22416696
- MTOR: PMID 23272912, 23325107, 20959361, 21493306, 24057865, 24493881
- MTR: PMID 20828641, 23132777, 24998635, 23026980, 21360003, 24382451
- MXD3: PMID 21798239, 20160437, 23541743, 23544048, 23609161, 21821729
- MYC: PMID 24900207, 22696871, 20971552, 20840775, 21299897, 24402549
- NFKB1: PMID 20026048, 19735646, 20372820, 23090021, 20731017, 20968042
- NFKB2: PMID 24665206, 20647339, 20428806, 23494805, 21731372, 22197802
- NLRP1: PMID 23959480, 23446753, 20043100, 24256565, 24581747, 21175036
- NOS3: PMID 21887819, 22036766, 20633542, 21745189, 20920780, 22548787
- NSG1: PMID 20673181, 24593988, 23245566, 22101335, 21036715, 21904777
- OPTN: PMID 23900994, 22744183, 22498762, 22079310, 21415532, 21415532
- PAK3: PMID 23222814, 23117293, 20680677, 22888366, 22273506, 22273506
- PALS2: PMID 23671711, 23250879, 22277462, 25002989, 25002989, 21401974
- PARP2: PMID 20824699, 23064512, 20525240, 24935585, 21595920, 24365254
- PAX3 (paired box 3): PMID 22705896, 21699455, 23888319, 24728517, 21598989, 22971638
- PCNA: PMID 20821233, 22075690, 23054142, 22662257, 22293778, 19861145
- PDSS1: PMID 24165291, 22201883, 23762158, 20025076, 22256788, 21859497
- PDXP: PMID 22113199, 22113199, 21782934, 23364261, 23364261, 21256849
- PGP: PMID 21419841, 22266528, 22502687, 20374023, 24036260, 23673810
- PHETA1: PMID 22806358, 24453411, 23303697, 21784080, 24604727, 21426935
- PLAT: PMID 20390770, 20100661, 21773589, 21498608, 21282301, 21282301
- PLXNA3: PMID 23572607, 24948650, 22101400, 22978595, 24663182, 24072676
- PNPLA3: PMID 23339049, 22773702, 22172229, 24445038, 20420526, 21442412
- POLD4: PMID 20385124, 20026325, 22921746, 23614750, 22396328, 21594647
- PPARG: PMID 20332524, 24534491, 20369229, 24273983, 23555722, 20413894
- PRDX1: PMID 22258452, 21240460, 20655188, 20937289, 24409332, 23356739
- PRDX5: PMID 24402822, 24443991, 20495929, 22634334, 23524096, 19941471
- PRRT2 (proline rich transmembrane protein 2): PMID 21658388, 23303705, 24680995, 21741352, 22921746, 21437112
- PTEN (phosphatase and tensin homolog): PMID 24293118, 21931872, 20388782, 24187456, 23940701, 24224124
- PTGS1: PMID 22833299, 24793085, 24793085, 22113581, 22868139, 21451206
- PTK2B: PMID 22913328, 22362715, 23537438, 22156377, 23603894, 20138829
- REXO1L1P: PMID 22021994, 20056736, 20951685, 21769543, 21609281, 21976817
- RHO: PMID 23417969, 24379904, 22701080, 23723686, 20934487, 23954767
- RNASEH2A: PMID 21283694, 22443687, 20385124, 23250879, 20824699, 24613204
- ROCK1: PMID 20305684, 20160437, 20127004, 22013801, 20462637, 20420820
- ROS1: PMID 21615275, 21831045, 23245566, 24144778, 20655375, 22468302
- SCARNA5: PMID 22895638, 22941780, 21132268, 20087857, 21519795, 24531649
- SERPINB2: PMID 20160437, 23544048, 20937289, 22745783, 22745783, 22542791
- SETD2: PMID 24291100, 22997517, 22248028, 21713389, 22986049, 20846156
- SGSM3 (small G protein signaling modulator 3): PMID 20026325, 23489691, 23353183, 22909087, 23812632, 19777504
- SIRT1: PMID 24755072, 20450879, 21573505, 24945581, 23880291, 20298168
- SLC17A5: PMID 24868984, 20015472, 21545828, 22199113, 19919835, 22053378
- SLC25A16: PMID 20729041, 20933280, 21311958, 20575064, 20564381, 23421209
- SLC25A20: PMID 20963814, 24273069, 23200897, 21809590, 21485083, 21756762
- SLC26A1: PMID 23555802, 22037513, 21426935, 21796654, 23909733, 20924967
- SLC7A1: PMID 24384407, 23013352, 23099054, 21966112, 24053347, 20707207
- SMAD2 (SMAD family member 2): PMID 21798239, 20160437, 23224523, 23544048, 23317243, 22978413
- SOD1: PMID 24868984, 22886017, 22476324, 24581847, 23261855, 22076484
- ST3GAL4: PMID 21280528, 21144104, 20513244, 24279645, 24422903, 21663638
- STAT3: PMID 22179587, 22662257, 23303705, 24692720, 24692720, 21193839
- TACR2: PMID 22842551, 22201883, 22390767, 23192861, 23192861, 19818349
- TAOK1: PMID 22532032, 20731017, 20950605, 24508537, 23457487, 24628271
- TAS2R62P: PMID 21809590, 21885280, 23944058, 24847308, 19756599, 22997831
- TCOF1: PMID 24983737, 24983737, 19751963, 24273983, 20122184, 23886126
- TIMM8A: PMID 20672906, 20677554, 20627087, 23007664, 24741455, 22350026
- TLR2: PMID 20599422, 22402367, 22402367, 22909087, 22138522, 22276114
- TLR4: PMID 24508537, 22975447, 24716979, 22957757, 22402367, 21324484
- TNF: PMID 20726007, 22881234, 20372820, 20372820, 21314329, 22591841
- TNFRSF10B: PMID 22522053, 21619659, 22147524, 20599780, 21282356, 23846485
- TP53: PMID 22522053, 21314329, 21771822, 21619659, 24750915, 24896104
- TRAPPC9: PMID 22155627, 23984402, 25011261, 24599552, 23305884, 23422877
- TSC1: PMID 23740392, 22489823, 21484077, 23457487, 21896275, 20306121
- TUBE1: PMID 23939039, 21830815, 23830698, 20590660, 23070725, 21501498
- TXN: PMID 20827676, 20160040, 21782934, 21782934, 20495929, 20495929
- TYR: PMID 23666006, 22146732, 24444880, 22634836, 23552906, 19288216
- TYRP1: PMID 23386399, 23322993, 22982865, 21584871, 22520056, 21660443
- VCAM1: PMID 20332524, 21194249, 24260158, 21160593, 23533793, 22561298
- VDR: PMID 24368738, 21659475, 23642399, 23276449, 22207005, 22207005
- VEGFA: PMID 20232614, 23411112, 25016646, 21069258, 21302394, 20373893
- VIM: PMID 24371229, 23563640, 23076367, 24325063, 21842651, 24236784
